# glucosylceramide biosynthetic process (GO:0006679)

Organism: Drosophila melanogaster
Source: FlyEnrichr library GO Biological Process GeneRIF Predicted zscore
Set type: genes predicted for the term from their co-expression with genes already linked to it

Genes (93):
ACC, Aldh, anchor, Apoltp, betaTub97EF, bgm, CenG1A, CG6178, cnc, speck, daw, Desat1, dia, Dif, DNaseII, drpr, dsb, eas, Efr, exex, fbl, Fmo-2, foxo, Galphaf, GATAe,
Gk1, Gpdh1, gzl, Hnf4, Idgf1, Idh, if, Indy, IP3K2, Ire1, Iris, Irk2, KCNQ, Lapsyn, Lerp, Lip4, Lpin, LpR1, ltl, Mdr50, Men, mesh, Mfe2, mino, modSP,
mthl10, mxt, Myd88, Myo61F, nec, Nha1, Nha2, ninaD, Pdxk, Pebp1, PGRP-LA, PGRP-LB, PGRP-LC, pHCl-2, Pld, Prestin, pug, pyd3, pyr, Rab9, Rel, rhea, Rift, Rim2, Sap-r,
scb, Sesn, SLC22A, smp-30, Sply, Spn42Da, svp, Thor, Tps1, Treh, Trpml, TyrR, v, WASp, wdp, Wdr62, whd, Zip89B
